Organism: Homo sapiens
Source: Harmonizome

MAF1 (transcription factor tfiiib complex assembly; The aggregation, arrangement and bonding together of a set of components to form a transcription factor TFIIIB complex. (Gene Ontology, GO_0070217))
HLA-DMB (mhc protein complex assembly; The aggregation, arrangement and bonding together of a set of components to form an MHC protein complex. (Gene Ontology, GO_0002396))
NUDT16, NUDT9 (idp metabolic process; The chemical reactions and pathways involving IDP, inosine 5'-diphosphate. (Gene Ontology, GO_0046707))
SLC2A4 (amylopectin metabolic process; The chemical reactions and pathways involving an amylopectin. (Gene Ontology, GO_2000896))
ACOT7 (palmitic acid metabolic process; The chemical reactions and pathways involving palmitic acid. (Gene Ontology, GO_1900533))
RARA, RARG (trachea cartilage development; The process whose specific outcome is the progression of the tracheal cartilage over time, from its formation to the mature structure. Cartilage is a connective tissue dominated by extracellular matrix containing collagen type II and large amounts of proteoglycan, particularly chondroitin sulfate. (Gene Ontology, GO_0060534))
ACADS, ACOT4, ACSM1 (butyrate metabolic process; The chemical reactions and pathways involving any butyrate, the anions of butyric acid (butanoic acid), a saturated, unbranched aliphatic acid. (Gene Ontology, GO_0019605))
NR2E1 (amygdala development; The progression of the amygdala over time from its initial formation until its mature state. The amygdala is an almond-shaped set of neurons in the medial temporal lobe of the brain that play a key role in processing emotions such as fear and pleasure. (Gene Ontology, GO_0021764))
NOTCH1, STK3, STK4 (endocardium development; The process whose specific outcome is the progression of the endocardium over time, from its formation to the mature structure. The endocardium is an anatomical structure comprised of an endothelium and an extracellular matrix that forms the innermost layer of tissue of the heart, and lines the heart chambers. (Gene Ontology, GO_0003157))
CYP2W1 (aflatoxin b1 metabolic process; The chemical reactions and pathways involving aflatoxin B1, a potent hepatotoxic and hepatocarcinogenic mycotoxin produced by various species from the Aspergillus group of fungi. (Gene Ontology, GO_0043390))
CPSF2, CPSF3, LSM11, SLBP, ZNF473 (histone mrna 3'-end processing; Any process involved in forming the mature 3' end of a histone mRNA molecule. (Gene Ontology, GO_0006398))
PIK3CA (dna hypomethylation; An decrease in the epigenetic methylation of cytosine and adenosine residues in DNA. (Gene Ontology, GO_0044028))
HDC, PRG3, TRH (histamine metabolic process; The chemical reactions and pathways involving histamine, a physiologically active amine, found in plant and animal tissue and released from mast cells as part of an allergic reaction in humans. (Gene Ontology, GO_0001692))
DPYD, DPYS, TYMS (uracil metabolic process; The chemical reactions and pathways involving uracil, 2,4-dioxopyrimidine, one of the pyrimidine bases occurring in RNA, but not in DNA. (Gene Ontology, GO_0019860))
CMPK1, CMPK2, DTYMK (dudp metabolic process; The chemical reactions and pathways involving dUDP, deoxyuridine (5'-)diphosphate. (Gene Ontology, GO_0046077))
IFRD1, NEB, NKD1 (somatic muscle development; The process whose specific outcome is the progression of the somatic muscle over time, from its formation to the mature structure. Somatic muscles are striated muscle structures that connect to the exoskeleton or cuticle. (Gene Ontology, GO_0007525))
ATP7A, PNMT, RNLS, TH (epinephrine metabolic process; The chemical reactions and pathways involving epinephrine, a hormone produced by the medulla of the adrenal glands that increases heart activity, improves the power and prolongs the action of muscles, and increases the rate and depth of breathing. It is synthesized by the methylation of norepinephrine. (Gene Ontology, GO_0042414))
B4GALT1, GAA, IDUA, LALBA, TREH (disaccharide metabolic process; The chemical reactions and pathways involving any disaccharide, sugars composed of two monosaccharide units. (Gene Ontology, GO_0005984))
ANXA2, FOXP1, LRRK1, PAFAH1B1, SRC (osteoclast development; The process whose specific outcome is the progression of a osteoclast from its formation to the mature structure. Cell development does not include the steps involved in committing a cell to a specific fate. An osteoclast is a specialized phagocytic cell associated with the absorption and removal of the mineralized matrix of bone tissue. (Gene Ontology, GO_0036035))
BMP4, OSR1 (pattern specification involved in mesonephros development; Any developmental process that results in the creation of defined areas or spaces within the mesonephros to which cells respond and eventually are instructed to differentiate. (Gene Ontology, GO_0061227))
CD34, FOXC2, PDGFB, PECAM1 (glomerular endothelium development; The process whose specific outcome is the progression of the glomerular endothelium over time, from its formation to the mature structure. The glomerular endothelium is an epithelial tissue that covers the internal surfaces of the glomerulus. (Gene Ontology, GO_0072011))
ACER3 (phytosphingosine metabolic process; The chemical reactions and pathways involving phytosphingosine, (2S,3S,4R)-2-aminooctadecane-1,3,4-triol, a constituent of many plant sphingolipids. (Gene Ontology, GO_0006671))
ATPAF2, OXA1L, TMEM70 (proton-transporting atp synthase complex assembly; The aggregation, arrangement and bonding together of a proton-transporting ATP synthase (also known as F-type ATPase), a two-sector ATPase found in the inner membrane of mitochondria and chloroplasts, and in bacterial plasma membranes. (Gene Ontology, GO_0043461))
BMPR1A, NODAL (mesendoderm development; The process whose specific outcome is the progression of the mesendoderm over time, from its formation to the mature structure. In animal embryos, mesendoderm development gives rise to both mesoderm and endoderm tissues. (Gene Ontology, GO_0048382))
CMTR1 (cap1 mrna methylation; Methylation of the ribose of the first nucleotide of a 5'-capped mRNA. (Gene Ontology, GO_0097309))
ETV2, MIXL1, NODAL, SMAD2, WNT3A (positive regulation of mesoderm development; Any process that activates or increases the frequency, rate or extent of mesoderm development. (Gene Ontology, GO_2000382))
LGR4, LHX1 (metanephric glomerulus development; The progression of the metanephric glomerulus over time from its initial formation until its mature state. The metanephric glomerulus is a capillary tuft which forms a close network with the visceral epithelium (podocytes) and the mesangium to form the filtration barrier and is surrounded by Bowman's capsule in nephrons of the mature vertebrate kidney, or metanephros. (Gene Ontology, GO_0072224))
STRA6 (vitamin a import; The directed movement of vitamin A into a cell or organelle. Vitamin A is any of several retinoid derivatives of beta-carotene, primarily retinol, retinal, or retinoic acid. (Gene Ontology, GO_0071939))
CYP1A1, STAR (insecticide metabolic process; The chemical reactions and pathways involving insecticides, chemicals used to kill insects. (Gene Ontology, GO_0017143))
COL11A1, COL5A1, SCX (tendon development; The process whose specific outcome is the progression of a tendon over time, from its formation to the mature structure. A tendon is a fibrous, strong, connective tissue that connects muscle to bone or integument and is capable of withstanding tension. Tendons and muscles work together to exert a pulling force. (Gene Ontology, GO_0035989))

Collection: GO Biological Process Annotations 2015
